Trichonephila clavata: curated Gene Ontology annotations
Source: UniProt-GOA
Evidence codes: EXP inferred from experiment

extracellular region (cellular component, GO:0005576)
- C0HL38 (Insect toxin mu-NPTX-Nc1a): located in, EXP PMID:28497266
